Set: FOXN3 human tf ARCHS4 coexpression
Species: Homo sapiens
Database: Enrichr library ARCHS4 TFs Coexp
Set type: genes whose expression correlates most with the named gene across public RNA-seq samples
Resource: http://amp.pharm.mssm.edu/archs4

Genes (299):
AC004381.8, AC027682.1, AC093724.2, ACACB, ACTN2, ACTN3, ADPRHL1, ADSS1, AF011889.5, AFF1, AKAP13, AKNA, ALPK3, AMPD1, ANKRD23, APOBEC2, ARHGEF6, ART1, ASB2, ASXL2, ATM, ATP2A1, ATP2A2, BIN1, BLTP1,
BMS1P3, BMS1P7, C10orf71, CA3, CACNA1S, CAND2, CAPN3, CASQ1, CCDC69, CD99P1, CDKN1B, CDRT15, CFLAR, CH17-472G23.4, CKMT2, CLIC5, CMYA5, COQ8A, CREBBP, CSPG4P11, CSPG4P13, CSRP3, CTD-2547E10.6, CTDSP2, CYLD,
DCAF8, DDI2, DDX17, DES, DHRS7C, DOCK11, DOCK2, DOCK8, DUSP29, DYRK1A, EHBP1L1, EIF4EBP2, ELK4, EMB, ENO3, EP300, ERAP1, ETS1, FAM53B, FBP2, FBXO40, FHL1, FILIP1L, FITM1, FLI1,
FOXO4, FYCO1, GLUD1P6, GOLGA8M, GPD1L, GRIP2, HAPSTR1, HECTD1, HERC1, HHATL, HIVEP2, HJV, IKZF1, INPP4A, INTS6L, IRAK3, ITGA4, JARID2, JMJD1C, JPH1, JPH2, KCNJ12, KDM2A, KDM7A, KIAA0040,
KIF13A, KIZ, KLF13, KLF9, KLHL31, KLHL38, KLHL40, KLHL41, KMT2D, LAMA2, LDB3, LIMD1, LMOD1, LMOD2, LNPEP, LRRC14B, LRRC30, LRRC37A15P, LRRC39, MAP3K1, MARF1, MB, MBNL1, MCL1, MED13L,
MEF2D, MKNK2, MLLT6, MPEG1, MYADM, MYADML2, MYBPC1, MYBPC2, MYF6, MYH2, MYH7, MYL1, MYL2, MYL3, MYLK2, MYLK4, MYO18A, MYO18B, MYOM1, MYOM2, MYOM3, MYOT, MYOZ1, MYOZ3, MYPN,
NCKAP1L, NCOA1, NEB, NEURL1B, NEURL4, NFAT5, NFATC3, NMRK2, NRAP, NSD1, NT5C1A, NUFIP2, OBSCN, OR2A1, OR2C3, PBX2, PCBP2, PCGF3, PCNX1, PDE4DIP, PDLIM3, PDPK1, PDPK2P, PDPR, PDZK1P1,
PEBP4, PERM1, PFKFB1, PGAM2, PGBD1, PGM5, PINK1, PLCB2, PLEKHA2, PLPP7, PPDPFL, PPM1B, PPP1R3A, PPP1R3B, PPP1R3C, PPP2R2D, PPTC7, PRKAG3, PRKG1, PRSS51, PYGM, RAPGEF1, RBL2, RCSD1, RHOQ,
RORA, RP11-106M3.2, RP11-1221G12.2, RP11-1223D19.2, RP11-123K3.4, RP11-23J9.7, RP11-382B18.5, RP11-403I13.4, RP11-403P17.5, RP11-551L14.8, RP11-574E24.3, RP11-766F14.2, RP11-84A14.6, RP11-903H12.5, RPL3L, RPL7P3, RYR1, SCN4A, SEC16B, SEMA4D, SF3B1, SGCA, SGCG, SLC12A6, SLN,
SMAD4, SMARCA2, SMCO1, SMG1, SMOC2, SMPX, SMTNL1, SMTNL2, SMYD1, SNRK, SORBS1, SORL1, SRL, SRRM2, SSH2, SSPN, STAC3, STAT5B, STRN, STYXL2, SUN2, SVIL, SVIL2P, SYNGAP1, SYNM,
SYNPO, SYNPO2, SYPL2, TAOK1, TBC1D2B, TBC1D4, TCAP, TCEA3, TCP11L1, TEP1, TMEM38A, TMOD4, TNKS2, TNNC1, TNNC2, TNNI2, TNNT1, TNNT3, TNS1, TRAPPC10, TRDN, TRIM54, TRIM63, TTN, TXLNB,
UCP3, UNC45B, USP13, USP24, UTP20, UTRN, VPS13D, WDTC1, WIPF1, WNK1, XIRP2, XPO4, XX-FW81066F1.2, YBX3, YTHDF3, ZBED1, ZBTB45P1, ZNF106, ZNF266, ZNF592, ZNF710, ZRANB1, ZSWIM8, ZZEF1
